Organism: Homo sapiens
Source: DisGeNET, all sources
Class: Congenital Abnormality

Score 0.1 to 0.3 (6):
- HGD (homogentisate 1,2-dioxygenase)
- LRP4 (LDL receptor related protein 4)
- SPR (sepiapterin reductase)
- SLC9A6 (solute carrier family 9 member A6)
- SOST (sclerostin)
- NLRP3 (NLR family pyrin domain containing 3)

Disease: Congenital anomaly of nose
UMLS: C0265736
